Organism: Arabidopsis thaliana
Source: Gene Ontology annotations
Aspect: molecular function
Evidence codes: IMP mutant phenotype

Genes annotated directly (1):
- JMJD5 (2-oxoglutarate (2OG) and Fe(II)-dependent oxygenase superfamily protein): enables, IMP PMID:29923261

GO term: histone H3K9me2/H3K9me3 demethylase activity
Catalysis of the removal of a methyl group from a tri or a dimethyl-lysine residue at position 9 of the histone H3 protein. This is a dioxygenase reaction that is dependent on Fe(II) and 2-oxoglutarate.
Identifier: GO:0140684
Synonyms: histone H3-tri/dimethyl-lysine-9 demethylase activity
Parent terms: is a 2-oxoglutarate-dependent dioxygenase activity; is a histone H3K9 demethylase activity
